Prochlorococcus marinus str. DV1: curated Gene Ontology annotations
Source: UniProt-GOA
Evidence codes: ISS sequence or structural similarity

5'-3' RNA polymerase activity (molecular function, GO:0034062)
- rpoC1 (DNA-directed RNA polymerase subunit gamma): enables, ISS
